Organism: Mus musculus (genes given as human orthologs)
Source: Harmonizome dataset MPO Gene-Phenotype Associations
Set type: phenotype
Association: gene-phenotype associations from phenotyping studies of knockout mice
Measurement: association by various assays depending on phenotype

Genes (28):
- SOX10 (SRY-box transcription factor 10)
- CHD7 (chromodomain helicase DNA binding protein 7)
- JUN (Jun proto-oncogene, AP-1 transcription factor subunit)
- EFNB1 (ephrin B1)
- ADAMTS20 (ADAM metallopeptidase with thrombospondin type 1 motif 20)
- ZEB2 (zinc finger E-box binding homeobox 2)
- CHRD (chordin)
- CFL1 (cofilin 1)
- EFNB2 (ephrin B2)
- SEMA3C (semaphorin 3C)
- KIT (KIT proto-oncogene, receptor tyrosine kinase)
- RET (ret proto-oncogene)
- FGFR1 (fibroblast growth factor receptor 1)
- RIPPLY3 (ripply transcriptional repressor 3)
- FOLR1 (folate receptor alpha)
- PHOX2B (paired like homeobox 2B)
- HIF1A (hypoxia inducible factor 1 subunit alpha)
- PAX3 (paired box 3)
- GBX2 (gastrulation brain homeobox 2)
- ERBB3 (erb-b2 receptor tyrosine kinase 3)
- TBX1 (T-box transcription factor 1)
- ALDH1A2 (aldehyde dehydrogenase 1 family member A2)
- HOXA1 (homeobox A1)
- ERBB2 (erb-b2 receptor tyrosine kinase 2)
- MED12 (mediator complex subunit 12)
- CAPNS1 (calpain small subunit 1)
- TCOF1 (treacle ribosome biogenesis factor 1)
- NRG1 (neuregulin 1)

Gene list: abnormal neural crest cell migration
any anomaly in the dispersion of the transient and migratory group of cells that emerge from the dorsal region of the neural tube and migrate to many peripheral locations to form various tissues of the adult (Mammalian Phenotype Ontology, MP_0002950)
Link: http://www.informatics.jax.org/searches/Phat.cgi?id=MP:0002950
